# heme catabolic process

Organism: Macaca mulatta
Source: Gene Ontology annotations
Aspect: biological process
Evidence codes: IBA biological aspect of ancestor; IEA electronic annotation

The chemical reactions and pathways resulting in the breakdown of heme, any compound of iron complexed in a porphyrin (tetrapyrrole) ring.

Genes annotated directly (2):
- HMOX1 (heme oxygenase 1): involved in, IBA; IEA
- HMOX2 (heme oxygenase 2): involved in, IEA; IBA

Genes annotated directly: involved in, IEA (6):
- ABCC2 (ATP binding cassette subfamily C member 2)
- BLVRA (biliverdin reductase A)
- BLVRB (biliverdin reductase B)
- SLCO1B1 (solute carrier organic anion transporter family member 1B1)
- SLCO1B3 (solute carrier organic anion transporter family member 1B3)
- UGT1A1 (UDP glucuronosyltransferase 1 family, polypeptide A1)

Identifier: GO:0042167
Synonyms: haem catabolic process; haem catabolism; heme breakdown; heme catabolism; heme degradation
Parent terms: is a porphyrin-containing compound catabolic process; is a heme metabolic process; is a pigment catabolic process
